Transcription factor: OVOL2 (ovo like zinc finger 2)
Species: Homo sapiens
Database: TransmiR v3, ChIP-seq

Level 1: binding at a predicted promoter (5):
- hsa-mir-10396a
- hsa-mir-10396b
- hsa-mir-12136
- hsa-mir-3648-2
- hsa-mir-6724-4

Level 2: binding at a promoter supported by high-throughput data (1):
hsa-mir-4485
